GO0030054 cell junction
Homo sapiens, miEAA, miRWalk GO mature

microRNAs (152):
hsa-miR-1301-3p, hsa-miR-149-5p, hsa-miR-107, hsa-miR-191-5p, hsa-miR-98-5p, hsa-miR-183-5p, hsa-miR-138-5p, hsa-miR-200b-3p, hsa-miR-200c-3p, hsa-miR-26a-2-3p, hsa-miR-760, hsa-miR-146a-5p, hsa-miR-124-3p, hsa-miR-615-3p, hsa-miR-215-5p, hsa-miR-421, hsa-miR-193b-3p, hsa-miR-1260b, hsa-miR-22-3p, hsa-miR-550a-3p, hsa-miR-101-3p, hsa-miR-26a-5p, hsa-miR-296-3p, hsa-miR-320a-3p, hsa-miR-877-3p,
hsa-miR-30b-5p, hsa-miR-30d-5p, hsa-miR-520a-3p, hsa-miR-133a-3p, hsa-miR-423-3p, hsa-miR-30a-5p, hsa-miR-132-3p, hsa-miR-20a-5p, hsa-miR-222-3p, hsa-miR-21-5p, hsa-miR-378a-3p, hsa-miR-214-3p, hsa-miR-186-5p, hsa-miR-589-3p, hsa-miR-92b-5p, hsa-miR-1307-3p, hsa-miR-19b-3p, hsa-miR-484, hsa-miR-30a-3p, hsa-miR-20b-5p, hsa-miR-328-3p, hsa-miR-532-3p, hsa-miR-23b-3p, hsa-miR-142-3p, hsa-miR-103a-2-5p,
hsa-miR-320c, hsa-miR-100-5p, hsa-miR-340-5p, hsa-miR-93-5p, hsa-miR-181b-5p, hsa-miR-18a-5p, hsa-miR-206, hsa-miR-320b, hsa-miR-133b, hsa-let-7e-5p, hsa-miR-17-3p, hsa-miR-223-3p, hsa-miR-200a-3p, hsa-miR-378a-5p, hsa-miR-148a-3p, hsa-miR-31-5p, hsa-miR-342-3p, hsa-miR-130b-5p, hsa-miR-34a-5p, hsa-miR-196a-5p, hsa-miR-92a-1-5p, hsa-miR-130a-3p, hsa-mir-31, hsa-miR-106a-5p, hsa-let-7b-3p,
hsa-let-7d-5p, hsa-miR-24-3p, hsa-miR-505-5p, hsa-miR-153-3p, hsa-miR-203a-3p, hsa-miR-143-3p, hsa-miR-212-3p, hsa-miR-192-5p, hsa-miR-331-3p, hsa-miR-16-5p, hsa-miR-652-3p, hsa-miR-155-5p, hsa-miR-324-3p, hsa-miR-361-5p, hsa-miR-148b-3p, hsa-miR-93-3p, hsa-miR-18a-3p, hsa-miR-374b-5p, hsa-miR-381-3p, hsa-miR-766-3p, hsa-miR-1229-3p, hsa-miR-335-5p, hsa-miR-27b-3p, hsa-miR-10b-5p, hsa-miR-128-3p,
hsa-miR-9-5p, hsa-miR-125b-2-3p, hsa-miR-769-5p, hsa-miR-1296-5p, hsa-miR-145-5p, hsa-miR-25-3p, hsa-miR-361-3p, hsa-miR-103a-3p, hsa-miR-7-5p, hsa-miR-194-5p, hsa-let-7b-5p, hsa-miR-769-3p, hsa-miR-505-3p, hsa-miR-330-3p, hsa-miR-106b-5p, hsa-miR-92a-3p, hsa-let-7a-5p, hsa-miR-326, hsa-miR-483-3p, hsa-miR-125b-5p, hsa-miR-373-3p, hsa-miR-423-5p, hsa-miR-339-5p, hsa-miR-375-3p, hsa-miR-99a-5p,
hsa-miR-424-5p, hsa-miR-125a-5p, hsa-miR-10a-5p, hsa-miR-17-5p, hsa-miR-744-5p, hsa-miR-1-3p, hsa-let-7c-5p, hsa-miR-877-5p, hsa-miR-31-3p, hsa-miR-33a-5p, hsa-miR-27a-3p, hsa-miR-30e-3p, hsa-miR-30c-5p, hsa-miR-454-3p, hsa-miR-185-5p, hsa-miR-146b-5p, hsa-miR-425-5p, hsa-miR-15b-5p, hsa-miR-221-3p, hsa-miR-205-5p, hsa-miR-181a-5p, hsa-miR-130b-3p, hsa-miR-26b-5p, hsa-miR-346, hsa-miR-1226-3p,
hsa-miR-455-3p, hsa-miR-122-5p
